# decreased methylated histone binding

Organism: Schizosaccharomyces pombe
Source: PomBase single-locus phenotype annotations

A molecular function phenotype in which methylated histone binding by a gene product (usually a protein) in a mutant occurs to a lower extent than normal. The affected protein may be encoded by the mutated gene, or by a different gene.

Genes whose perturbation gives this phenotype (1):
- sgf29 (SAGA complex subunit Sgf29): sgf29-T202A,Y205V (amino_acid_mutation, Not assayed or wild type, gel electrophoresis) PMID:26401015

Identifier: FYPO:0006451
Synonyms: reduced methylated histone binding
Parent terms: is a abnormal methylated histone binding
